positive regulation of neuron migration
Macaca mulatta, Gene Ontology annotations

Any process that activates or increases the frequency, rate or extent of neuron migration.

Identifier: GO:2001224
Synonyms: positive regulation of neuron chemotaxis; positive regulation of neuronal migration
Parent terms: is a positive regulation of cell migration; is a regulation of neuron migration
Regulates: positively regulates neuron migration
Child terms with annotated genes: positive regulation of motor neuron migration (1)
Aspect: biological process
Evidence codes: IBA biological aspect of ancestor; IEA electronic annotation

Genes annotated directly (4):
- NSMF (NMDA receptor synaptonuclear signaling and neuronal migration factor): involved in, IEA; IBA
- PLAA (phospholipase A2 activating protein): involved in, IBA; IEA
- SEMA6A (semaphorin 6A): involved in, IBA
- SHTN1 (shootin 1): involved in, IEA; IBA

Genes annotated directly: involved in, IEA (8):
- ADAT2 (adenosine deaminase tRNA specific 2)
- ARHGEF2 (Rho/Rac guanine nucleotide exchange factor 2)
- DAB2IP (DAB2 interacting protein)
- KIF20B (kinesin family member 20B)
- MDK (midkine)
- NIPBL (NIPBL cohesin loading factor)
- RAPGEF2 (Rap guanine nucleotide exchange factor 2)
- ZNF609 (zinc finger protein 609)

Further genes annotated to more specific terms (1):
RELN
